Organism: Homo sapiens
Source: Enrichr library Virus-Host PPI P-HIPSTer 2020
Set type: human proteins that interact, or are predicted to interact, with a virus or viral protein
Resource: http://phipster.org/

Genes (41):
STAT1, SUMO1, ITGA4, SRC, VARS1, MSN, GLIS3, CBX4, EGFR, HSPA5, BRCA1, KHSRP, PCBP2, IGF2BP1, HNRNPK, PCBP1, CCNB1, SMAD3, IGF2BP3, UBC, RB1, PFAS, STAT3, RAD23B, EGR1,
GRB2, SQSTM1, DPPA5, FN1, UBD, ARHGEF4, VCAM1, TARS1, ELAVL1, ZNF726P1, CHAMP1, SUMO2, RBL2, SRP14, EZR, RBL1

Gene set: Human papillomavirus type 68a E7 protein
